Organism: Candida parapsilosis CDC317
Source: Gene Ontology annotations
Aspect: biological process
Evidence codes: IEA electronic annotation

Genes annotated directly (1):
- USO1 (Uso1p): acts upstream of or within, IEA

GO term: vesicle fusion with Golgi apparatus
The joining of the lipid bilayer membrane around a vesicle to the lipid bilayer membrane around the Golgi.
Identifier: GO:0048280
Parent terms: is a vesicle fusion; is a Golgi organization; part of Golgi vesicle transport
